Organism: Sus scrofa
Source: Gene Ontology annotations
Aspect: biological process
Evidence codes: ISS sequence or structural similarity

Genes annotated directly (1):
- AMBP (alpha-1-microglobulin/bikunin precursor): involved in, ISS

Further genes annotated to more specific terms (4):
- ALAS1 (aminolevulinate, delta-, synthase 1 pseudogene)
- ALAS2 (5'-aminolevulinate synthase 2)
- INHA (inhibin subunit alpha)
- INHBA (inhibin subunit beta A)

GO term: hemoglobin metabolic process
The chemical reactions and pathways involving hemoglobin, including its uptake and utilization.
Identifier: GO:0020027
Synonyms: haemoglobin metabolic process; haemoglobin metabolism; hemoglobin metabolism
Parent terms: is a protein metabolic process
Child terms with annotated genes: hemoglobin biosynthetic process (4)
